Organism: Homo sapiens
Source: DisGeNET, all sources
Class: Disease or Syndrome

Score 0.3 or more (14):
- PTH (parathyroid hormone)
- CASR (calcium sensing receptor)
- SLC34A1 (solute carrier family 34 member 1)
- CALCA (calcitonin related polypeptide alpha)
- CYP24A1 (cytochrome P450 family 24 subfamily A member 1)
- PTHLH (parathyroid hormone like hormone)
- CYP27B1 (cytochrome P450 family 27 subfamily B member 1)
- IL6 (interleukin 6)
- PTH1R (parathyroid hormone 1 receptor)
- TNFRSF11B (TNF receptor superfamily member 11b)
- TNFSF11 (TNF superfamily member 11)
- KL (klotho)
- TNF (tumor necrosis factor)
- CALCR (calcitonin receptor)

Score 0.1 to 0.3 (48):
- MEN1 (menin 1)
- GNA11 (G protein subunit alpha 11)
- HLA-DRB1 (major histocompatibility complex, class II, DR beta 1)
- RET (ret proto-oncogene)
- CDC73 (cell division cycle 73)
- AP2S1 (adaptor related protein complex 2 subunit sigma 1)
- ELN (elastin)
- ALPL (alkaline phosphatase, biomineralization associated)
- SLC12A1 (solute carrier family 12 member 1)
- BAZ1B (bromodomain adjacent to zinc finger domain 1B)
- GCM2 (GCM transcription factor 2)
- CCND1 (cyclin D1)
- BRAF (B-Raf proto-oncogene, serine/threonine kinase)
- CDKN1A (cyclin dependent kinase inhibitor 1A)
- CDKN1B (cyclin dependent kinase inhibitor 1B)
- CDKN1C (cyclin dependent kinase inhibitor 1C)
- CDKN2B (cyclin dependent kinase inhibitor 2B)
- CDKN2C (cyclin dependent kinase inhibitor 2C)
- COL10A1 (collagen type X alpha 1 chain)
- DLST (dihydrolipoamide S-succinyltransferase)
- FH (fumarate hydratase)
- GDNF (glial cell derived neurotrophic factor)
- GTF2I (general transcription factor IIi)
- LIMK1 (LIM domain kinase 1)
- MAX (MYC associated transcriptional regulator X)
- MDH2 (malate dehydrogenase 2)
- NOTCH3 (notch receptor 3)
- PDGFRB (platelet derived growth factor receptor beta)
- PIK3C2A (phosphatidylinositol-4-phosphate 3-kinase catalytic subunit type 2 alpha)
- RFC2 (replication factor C subunit 2)
- SDHA (succinate dehydrogenase complex flavoprotein subunit A)
- SDHB (succinate dehydrogenase complex iron sulfur subunit B)
- SDHC (succinate dehydrogenase complex subunit C)
- SDHD (succinate dehydrogenase complex subunit D)
- TRIO (trio Rho guanine nucleotide exchange factor)
- VDR (vitamin D receptor)
- VHL (von Hippel-Lindau tumor suppressor)
- CLIP2 (CAP-Gly domain containing linker protein 2)
- FGF23 (fibroblast growth factor 23)
- SLC25A11 (solute carrier family 25 member 11)
- GTF2IRD1 (GTF2I repeat domain containing 1)
- AFG3L2 (AFG3 like matrix AAA peptidase subunit 2)
- KIF1B (kinesin family member 1B)
- TBL2 (transducin beta like 2)
- SDHAF2 (succinate dehydrogenase complex assembly factor 2)
- TMEM127 (transmembrane protein 127)
- BTNL2 (butyrophilin like 2)
- TUBB6 (tubulin beta 6 class V)

Score below 0.1, mostly text-mined (95):
ALB, GAST, IL2, TRPV6, ALPP, AQP2, ATHS, BGLAP, ESR1, HLF, IL1A, IL1B, IL4, MIP, OXA1L, S100A12, CCL3, SLPI, SPINK1, CCL27, ATRNL1, PDLIM3, NAT10, TRPV4, ASRGL1,
ARR3, CA2, SERPINH1, CD19, CD47, CFTR, CHGA, CLDN4, CSF2, CXADR, CYP2B6, ACE, DMD, EDN1, EGFR, ERG, FGFR3, FGFR4, GCG, GHRH, GJA1, HLA-DPB1, HLA-DRB3, HPT, IDS,
IFNG, LIF, LTA, MPO, SEPTIN4, POMC, PPY, PRKAR1A, LGMN, PTH2R, SCNN1G, CCL4, SLC12A3, SPG7, STC1, TCF3, THBS1, TP53, TRPC3, TYRP1, VIM, VIP, BEST1, WNT5A, NR4A3,
MIA, FKBP6, TBPL1, NR1I3, TRIM13, DKK1, MAU2, CLDN14, CCNDBP1, SMUG1, DERL2, TRPV5, NOD2, CYP2R1, OSCP1, RBM45, SLCO6A1, PTRH1, GSTK1, CXADRP1

Disease: Hypercalcemia
UMLS: C0020437
